# CANERTINIB

Organism: Homo sapiens
Source: Probes & Drugs

Targets (111):
- ABL1 (ABL proto-oncogene 1, non-receptor tyrosine kinase): biochemical pActivity 6.38
- ABL2 (ABL proto-oncogene 2, non-receptor tyrosine kinase): biochemical pActivity 6.06
- ACVR1 (activin A receptor type 1): biochemical pActivity 5.77
- AKT1 (AKT serine/threonine kinase 1): inhibitor
- ALK (ALK receptor tyrosine kinase): biochemical pActivity 5.11
- AURKB (aurora kinase B): biochemical pActivity 5.38
- AURKC (aurora kinase C): biochemical pActivity 5.55
- AXL (AXL receptor tyrosine kinase): biochemical pActivity 5.24
- BCR (BCR activator of RhoGEF and GTPase): biochemical pActivity 6.16
- BLK (BLK proto-oncogene, Src family tyrosine kinase): biochemical pActivity 7.35; cellular pActivity 7.54
- BMP2K (BMP2 inducible kinase): biochemical pActivity 5.42
- BMPR1B (bone morphogenetic protein receptor type 1B): biochemical pActivity 5.58
- BMX (BMX non-receptor tyrosine kinase): biochemical pActivity 5.75; cellular pActivity 7.21
- BTK (Bruton tyrosine kinase): inhibitor; biochemical pActivity 6.63
- CIT (citron rho-interacting serine/threonine kinase): biochemical pActivity 5.89
- COQ8A (coenzyme Q8A): biochemical pActivity 5.82
- COQ8B (coenzyme Q8B): biochemical pActivity 5.47
- CSK (C-terminal Src kinase): biochemical pActivity 5.21
- CSNK1D (casein kinase 1 delta): biochemical pActivity 5.34
- CSNK1E (casein kinase 1 epsilon): biochemical pActivity 6.38
- CSNK1G2 (casein kinase 1 gamma 2): biochemical pActivity 5.73
- CTSC (cathepsin C): covalent; biochemical pActivity 5.57
- DDR1 (discoidin domain receptor tyrosine kinase 1): biochemical pActivity 6.4
- DMPK (DM1 protein kinase): biochemical pActivity 5.16
- DYRK1A (dual specificity tyrosine phosphorylation regulated kinase 1A): biochemical pActivity 5.82
- DYRK2 (dual specificity tyrosine phosphorylation regulated kinase 2): biochemical pActivity 5.17
- EGFR (epidermal growth factor receptor): inhibitor; covalent; biochemical pActivity 9.27; cellular pActivity 8.37; drug target
- EPHA1 (EPH receptor A1): biochemical pActivity 5.6
- EPHA3 (EPH receptor A3): biochemical pActivity 5.68
- EPHA4 (EPH receptor A4): biochemical pActivity 5.44
- EPHA5 (EPH receptor A5): biochemical pActivity 5.92
- EPHA6 (EPH receptor A6): biochemical pActivity 6.57
- EPHA7 (EPH receptor A7): biochemical pActivity 5.87
- EPHA8 (EPH receptor A8): biochemical pActivity 5.7
- EPHB1 (EPH receptor B1): biochemical pActivity 5.84
- EPHB2 (EPH receptor B2): biochemical pActivity 5.57
- EPHB4 (EPH receptor B4): biochemical pActivity 5.72
- EPHB6 (EPH receptor B6): biochemical pActivity 6.19
- ERBB2 (erb-b2 receptor tyrosine kinase 2): inhibitor; covalent; biochemical pActivity 8.05; cellular pActivity 7.8
- ERBB3 (erb-b2 receptor tyrosine kinase 3): biochemical pActivity 6.68; cellular pActivity 7.85
- ERBB4 (erb-b2 receptor tyrosine kinase 4): inhibitor; covalent; biochemical pActivity 7.78; cellular pActivity 7.78
- FGR (FGR proto-oncogene, Src family tyrosine kinase): biochemical pActivity 5.55
- FLT1 (fms related receptor tyrosine kinase 1): biochemical pActivity 5.12
- FLT3 (fms related receptor tyrosine kinase 3): biochemical pActivity 5.71
- FRK (fyn related Src family tyrosine kinase): biochemical pActivity 5.47
- FYN (FYN proto-oncogene, Src family tyrosine kinase): biochemical pActivity 5.28
- GAK (cyclin G associated kinase): inhibitor; biochemical pActivity 5.84
- HCK (HCK proto-oncogene, Src family tyrosine kinase): biochemical pActivity 5.38
- HIPK4 (homeodomain interacting protein kinase 4): biochemical pActivity 5.96
- HUNK (hormonally up-regulated Neu-associated kinase): biochemical pActivity 5.19
- IRAK1 (interleukin 1 receptor associated kinase 1): biochemical pActivity 6.35
- IRAK3 (interleukin 1 receptor associated kinase 3): biochemical pActivity 5.52
- IRAK4 (interleukin 1 receptor associated kinase 4): biochemical pActivity 5.92
- ITK (IL2 inducible T cell kinase): biochemical pActivity 5.25
- JAK3 (Janus kinase 3): biochemical pActivity 6.2; cellular pActivity 5.7
- KDR (kinase insert domain receptor): biochemical pActivity 4.6
- KIT (KIT proto-oncogene, receptor tyrosine kinase): biochemical pActivity 5.32
- LCK (LCK proto-oncogene, Src family tyrosine kinase): biochemical pActivity 6.5
- LRRK2 (leucine rich repeat kinase 2): biochemical pActivity 6.13
- LTK (leukocyte receptor tyrosine kinase): biochemical pActivity 5.29
- LYN (LYN proto-oncogene, Src family tyrosine kinase): biochemical pActivity 6.09
- MAP2K1 (mitogen-activated protein kinase kinase 1): biochemical pActivity 5.75
- MAP2K2 (mitogen-activated protein kinase kinase 2): biochemical pActivity 5.8
- MAP2K5 (mitogen-activated protein kinase kinase 5): biochemical pActivity 7.22
- MAP2K7 (mitogen-activated protein kinase kinase 7): biochemical pActivity 6.96
- MAP3K19 (mitogen-activated protein kinase kinase kinase 19): biochemical pActivity 6.16
- MAP3K2 (mitogen-activated protein kinase kinase kinase 2): biochemical pActivity 5.42
- MAP3K20 (mitogen-activated protein kinase kinase kinase 20): biochemical pActivity 5.92
- MAP3K3 (mitogen-activated protein kinase kinase kinase 3): biochemical pActivity 5.64
- MAP3K4 (mitogen-activated protein kinase kinase kinase 4): biochemical pActivity 5.08
- MAP3K7 (mitogen-activated protein kinase kinase kinase 7): biochemical pActivity 5.48
- MAP4K2 (mitogen-activated protein kinase kinase kinase kinase 2): biochemical pActivity 6.48
- MAP4K5 (mitogen-activated protein kinase kinase kinase kinase 5): biochemical pActivity 5.58
- MAPK10 (mitogen-activated protein kinase 10): biochemical pActivity 5.26
- MAPK4 (mitogen-activated protein kinase 4): biochemical pActivity 5.27
- MAPK6 (mitogen-activated protein kinase 6): biochemical pActivity 5.77
- MAPK9 (mitogen-activated protein kinase 9): biochemical pActivity 5.96
- MET (MET proto-oncogene, receptor tyrosine kinase): biochemical pActivity 5.51
- MINK1 (misshapen like kinase 1): biochemical pActivity 5.68
- MKNK1 (MAPK interacting serine/threonine kinase 1): biochemical pActivity 6.58
- MKNK2 (MAPK interacting serine/threonine kinase 2): biochemical pActivity 5.75
- PDGFRA (platelet derived growth factor receptor alpha): biochemical pActivity 5.28
- PDGFRB (platelet derived growth factor receptor beta): biochemical pActivity 5.12
- PDXK (pyridoxal kinase): inhibitor; biochemical pActivity 5.88
- PTK6 (protein tyrosine kinase 6): biochemical pActivity 5.42
- RET (ret proto-oncogene): biochemical pActivity 5.61
- RIOK1 (RIO kinase 1): biochemical pActivity 5.08
- RIPK2 (receptor interacting serine/threonine kinase 2): inhibitor; biochemical pActivity 6.14
- RIPK3 (receptor interacting serine/threonine kinase 3): biochemical pActivity 5.65
- RPS6KA1 (ribosomal protein S6 kinase A1): biochemical pActivity 5.21
- SIK2 (salt inducible kinase 2): biochemical pActivity 5.31
- SIK3 (SIK family kinase 3): biochemical pActivity 6.16
- SLK (STE20 like kinase): biochemical pActivity 5.75
- SRC (SRC proto-oncogene, non-receptor tyrosine kinase): biochemical pActivity 5.96
- SRMS (src-related kinase lacking C-terminal regulatory tyrosine and N-terminal myristylation sites): biochemical pActivity 5.17
- STK10 (serine/threonine kinase 10): biochemical pActivity 5.72
- STK17A (serine/threonine kinase 17a): biochemical pActivity 5.42
- STK17B (serine/threonine kinase 17b): biochemical pActivity 5.14
- STK35 (serine/threonine kinase 35): biochemical pActivity 5.54
- STK36 (serine/threonine kinase 36): biochemical pActivity 5.35
- TEC (tec protein tyrosine kinase): biochemical pActivity 5.82
- TESK1 (testis associated actin remodelling kinase 1): biochemical pActivity 5.5
- TGFBR1 (transforming growth factor beta receptor 1): biochemical pActivity 5.02
- TGFBR2 (transforming growth factor beta receptor 2): biochemical pActivity 6.1
- TIE1 (tyrosine kinase with immunoglobulin like and EGF like domains 1): biochemical pActivity 5.66
- TNIK (TRAF2 and NCK interacting kinase): biochemical pActivity 5.09
- TNNI3K (TNNI3 interacting kinase): biochemical pActivity 5.25
- TXK (TXK tyrosine kinase): biochemical pActivity 6.16
- TYRO3 (TYRO3 protein tyrosine kinase): biochemical pActivity 6.0
- ULK3 (unc-51 like kinase 3): biochemical pActivity 5.33
- YES1 (YES proto-oncogene 1, Src family tyrosine kinase): biochemical pActivity 5.8
